# monocarboxylic acid transmembrane transporter activity (GO:0008028)

Organism: Caenorhabditis elegans
Source: WormEnrichr library GO Molecular Function 2018
Set type: genes annotated to a Gene Ontology molecular function

Genes (9):
mct-3 mct-2 mct-5 mpc-1 gem-1 slcf-1 mct-4 mpc-2 mct-6
